D-loop DNA binding
Gallus gallus, Gene Ontology annotations

Binding to a DNA D-loop. A D-loop is a three-stranded DNA structure formed by the invasion of a single DNA strand that base pairs with one strand of duplex DNA, while the rest of the double-stranded DNA does not unwind.

Identifier: GO:0062037
Synonyms: DNA displacement loop binding
Parent terms: is a DNA secondary structure binding
Child terms with annotated genes: telomeric D-loop binding (4)
Aspect: molecular function
Evidence codes: IEA electronic annotation; ISS sequence or structural similarity

Genes annotated directly (1):
- RAD51AP1 (RAD51 associated protein 1): enables, ISS; IEA

Further genes annotated to more specific terms (4):
BLM, WRN, LOC101748706, POT1
